# increased bone mineral density of vertebrae

Organism: Mus musculus
Source: Mouse Genome Informatics, Mammalian Phenotype annotations of single-gene genotypes

elevation in the quantitative measurement value of mineral content of bone in any of the bony segments of the spinal column

Genes whose perturbation gives this phenotype (3):
- Apoe (apolipoprotein E): Apoe<tm1Unc>/Apoe<tm1Unc> PMID:15647822
- Lgals3 (lectin, galactose binding, soluble 3): Lgals3<em1Vari>/Lgals3<em1Vari> PMID:36062328
- Khdrbs1 (KH domain containing, RNA binding, signal transduction associated 1): Khdrbs1<tm1Rchd>/Khdrbs1<tm1Rchd> PMID:16362077

Further genes annotated to more specific terms (6):
Pyy, Rab33b, Sost, Spp1, Tm4sf19, Tyrobp

Identifier: MP:0021187
Synonyms: increased BMD of vertebrae; increased vertebrae bone mineral density
Parent terms: is a increased bone mineral density; is a abnormal vertebrae morphology
Child terms with annotated genes: increased bone mineral density of presacral vertebrae (5); increased bone mineral density of caudal vertebrae (1)
